Organism: Mus musculus
Source: Gene Ontology annotations
Aspect: molecular function
Evidence codes: IDA direct assay; IEA electronic annotation; ISO sequence orthology; ISS sequence or structural similarity

Genes annotated directly (21):
- Atxn1 (ataxin 1): enables, ISS; IEA; ISO
- Cirbp (cold inducible RNA binding protein): enables, IDA PMID:9151692
- Dazap1 (DAZ associated protein 1): enables, IEA; ISO
- Dis3l2 (DIS3 like 3'-5' exoribonuclease 2): enables, IDA PMID:25119025; IEA; ISO
- Fmr1 (fragile X messenger ribonucleoprotein 1): enables, ISS; ISO
- Hnrnpc (heterogeneous nuclear ribonucleoprotein C): enables, ISO
- Khdc1a (KH domain containing 1A): enables, IDA PMID:20668163
- Khdrbs1 (KH domain containing, RNA binding, signal transduction associated 1): enables, IEA; ISO PMID:21984414
- Khdrbs2 (KH domain containing, RNA binding, signal transduction associated 2): enables, IDA PMID:10077576
- Mcrs1 (microspherule protein 1): enables, ISS; ISO
- Msi1 (musashi RNA-binding protein 1): enables, IDA PMID:11588182; IEA
- Msi2 (musashi RNA-binding protein 2): enables, IDA PMID:11588182; IEA
- Pabpc1: enables, ISO PMID:21984414
- Pabpc4: enables, ISO
- Patl1 (protein associated with topoisomerase II homolog 1 (yeast)): enables, IEA; ISO PMID:20826699
- Patl2 (protein associated with topoisomerase II homolog 2 (yeast)): enables, ISO PMID:20826699
- Pnpt1 (polyribonucleotide nucleotidyltransferase 1): enables, ISS; IEA; ISO
- Rbm11 (RNA binding motif protein 11): enables, IDA PMID:21984414; IEA; ISO PMID:21984414
- Rbms3 (RNA binding motif, single stranded interacting protein): enables, IEA; ISO
- Rps7 (ribosomal protein S7): enables, ISO
- Ssb (small RNA binding exonuclease protection factor La): enables, IEA; ISO

GO term: poly(U) RNA binding
Binding to a sequence of uracil residues in an RNA molecule.
Identifier: GO:0008266
Synonyms: poly(U) binding
Parent terms: is a poly-pyrimidine tract binding
